Organism: Mus musculus
Source: miEAA, NPInter mature

microRNAs (7):
mmu-miR-136-3p, mmu-miR-200a-3p, mmu-miR-1958, mmu-miR-6240, mmu-miR-693-3p, mmu-miR-742-3p, mmu-miR-200b-3p

microRNA set: H1f0
